GO term: positive regulation of cholangiocyte proliferation
Species: Homo sapiens
Database: Gene Ontology annotations
Description: Any process that activates or increases the frequency, rate or extent of cholangiocyte proliferation.
Identifier: GO:1904056
Synonyms: positive regulation of hepatoblast proliferation; up regulation of cholangiocyte proliferation; up regulation of hepatoblast proliferation; up-regulation of cholangiocyte proliferation; up-regulation of hepatoblast proliferation; upregulation of cholangiocyte proliferation
Parent terms: is a positive regulation of epithelial cell proliferation; is a regulation of cholangiocyte proliferation
Regulates: positively regulates cholangiocyte proliferation
Aspect: biological process
Evidence codes: IEA electronic annotation

Genes annotated directly (1):
- GPBAR1 (G protein-coupled bile acid receptor 1): involved in, IEA
